# negative regulation of relaxation of muscle

Organism: Homo sapiens
Source: Gene Ontology annotations
Aspect: biological process
Evidence codes: IEA electronic annotation; IGI genetic interaction

Any process that stops, prevents or reduces the frequency, rate or extent of relaxation of muscle.

Genes annotated directly (4):
- ACTN3 (actinin alpha 3): involved in, IEA
- DCANP1 (dendritic cell associated nuclear protein 1): involved in, IGI with TIFAB, NEUROG1 PMID:23419067
- NEUROG1 (neurogenin 1): involved in, IGI with TIFAB, DCANP1 PMID:23419067
- TIFAB (TIFA inhibitor): involved in, IGI with DCANP1, NEUROG1 PMID:23419067

Further genes annotated to more specific terms (4):
- CARTPT (CART prepropeptide)
- GRK2 (G protein-coupled receptor kinase 2)
- PDE4B (phosphodiesterase 4B)
- PDE4D (phosphodiesterase 4D)

Identifier: GO:1901078
Synonyms: down regulation of relaxation of muscle; down-regulation of relaxation of muscle; downregulation of relaxation of muscle
Parent terms: is a negative regulation of multicellular organismal process; is a regulation of relaxation of muscle
Regulates: negatively regulates relaxation of muscle
Child terms with annotated genes: negative regulation of relaxation of smooth muscle (2); negative regulation of relaxation of cardiac muscle (2)
